# N-acetylneuraminate biosynthetic process

Organism: Drosophila melanogaster
Source: Gene Ontology annotations
Aspect: biological process
Evidence codes: IBA biological aspect of ancestor; IDA direct assay; ISS sequence or structural similarity

The chemical reactions and pathways resulting in the formation of N-acetylneuraminate, the anion of 5-(acetylamino)-3,5-dideoxy-D-glycero-D-galacto-non-3-ulosonic acid.

Genes annotated directly (2):
- CG15771 (uncharacterized protein): involved in, ISS; IBA
- NANS (N-acetylneuraminic acid synthase): involved in, IDA PMID:11886840

Identifier: GO:0046380
Synonyms: N-acetylneuraminate anabolism; N-acetylneuraminate biosynthesis; N-acetylneuraminate formation; N-acetylneuraminate synthesis
Parent terms: is a N-acetylneuraminate metabolic process; is a amino sugar biosynthetic process; is a carboxylic acid biosynthetic process
